Gene list: membrane fusion (GO:0061025)
Species: Caenorhabditis elegans
Database: WormEnrichr library GO Biological Process AutoRIF Predicted zscore
Set type: genes predicted for the term from their co-expression with genes already linked to it

Genes (200):
unc-64 C14A4.12 cest-26 dgk-5 C26D10.6 unc-79 aex-3 cmk-1 svh-5 R05G6.10 jph-1 bam-2 M117.1 inx-1 zag-1 avr-14 snf-11 K05F1.6 unc-10 nep-11 nhr-40 unc-49 egl-2 T23F2.2 dmsr-8
H01G02.3 saeg-1 gpcp-1 nep-21 abts-3 Y64G10A.7 kin-2 klp-4 M02E1.1 rgs-6 sma-9 H10E21.5 rbf-1 kin-1 klc-2 egl-10 K02A6.3 jip-1 nrx-1 ccb-1 unc-9 gid-2 F28E10.1 pdfr-1 W06H8.6
syd-1 acy-3 trk-1 F42C5.9 mapk-15 miz-1 unc-7 pde-1 gpa-7 W05H12.1 unc-41 aat-5 unc-18 tpa-1 ZC581.9 tom-1 unc-1 clip-1 sem-4 exc-5 M03C11.1 ncx-4 ilcr-1 unc-73 cah-6
Y67A10A.7 camt-1 atln-2 K09F5.6 mef-2 nep-26 sng-1 spv-1 acy-1 unc-14 T14B1.1 C35E7.4 B0198.3 ptp-3 marc-5 ckr-2 Y54G2A.26 mpz-1 pde-4 rhgf-1 hif-1 zfh-2 twk-7 F33G12.6 T12A7.2
dmsr-1 C29H12.6 lin-59 gar-2 pqn-18 dlk-1 seb-3 fmil-1 fbxl-1 T13H5.1 pkc-1 F20D6.8 mig-39 dyn-1 hda-4 Y97E10AR.1 dgk-1 C46H11.10 ZK265.7 nrsn-1 pitp-1 ZC443.3 sol-1 exc-7 ptl-1
daf-5 ida-1 sad-1 unc-103 pef-1 frm-3 Y43F8C.3 T06F4.1 rab-3 cfi-1 mgl-3 ckk-1 bug-1 kcc-2 lgc-39 dop-5 lim-9 egl-19 rpy-1 ptp-1 arrd-17 nhr-1 F10E7.9 ndrr-2 nssp-70
rig-3 plc-1 mgl-2 cdka-1 unc-43 unc-80 unc-53 unc-2 vhp-1 unc-16 lin-18 F32B5.7 tax-6 shl-1 sipa-1 jnk-1 lec-3 gbb-1 unc-36 kin-29 egl-8 F21D12.3 slo-1 nlg-1 olrn-1
dyc-1 C11E4.6 F54E4.3 cest-19 trp-2 cpna-5 hlh-30 plx-2 F26F12.3 qui-1 madd-4 F28C1.3 lin-14 soc-2 gar-3 ZK287.1 atgp-1 nhr-88 nhr-3 unc-13 mfsd-6 DH11.5 ptb-1 T28D6.4 tag-180
